# acoustic neuroma

Organism: Mus musculus
Source: Alliance of Genome Resources disease annotations
Evidence codes: IEA electronic annotation

A benign SCHWANNOMA of the eighth cranial nerve (VESTIBULOCOCHLEAR NERVE), mostly arising from the vestibular branch (VESTIBULAR NERVE) during the fifth or sixth decade of life. Clinical manifestations include HEARING LOSS; HEADACHE; VERTIGO; TINNITUS; and FACIAL PAIN. Bilateral acoustic neuromas are associated with NEUROFIBROMATOSIS 2. (From Adams et al., Principles of Neurology, 6th ed, p673)

Associated genes (12):
- Cav1 (caveolin 1, caveolae protein): marker via orthology, IEA based on CAV1 (Hsa)
- Igf1 (insulin-like growth factor 1): marker via orthology, IEA based on IGF1 (Hsa)
- Bdnf (brain derived neurotrophic factor): marker via orthology, IEA based on BDNF (Hsa)
- Ercc2 (excision repair cross-complementing rodent repair deficiency, complementation group 2): implicated via orthology, IEA based on ERCC2 (Hsa)
- Artn (artemin): marker via orthology, IEA based on ARTN (Hsa)
- Cdkn1a (cyclin dependent kinase inhibitor 1A): marker via orthology, IEA based on CDKN1A (Hsa)
- Cyp2e1 (cytochrome P450, family 2, subfamily e, polypeptide 1): implicated via orthology, IEA based on CYP2E1 (Hsa)
- Gdnf (glial cell line derived neurotrophic factor): marker via orthology, IEA based on GDNF (Hsa)
- Fgfr1 (fibroblast growth factor receptor 1): marker via orthology, IEA based on FGFR1 (Hsa)
- Nf2 (neurofibromin 2): marker via orthology, IEA based on NF2 (Hsa)
- Vegfa (vascular endothelial growth factor A): implicated via orthology, IEA based on VEGFA (Hsa)
- Igfbp3 (insulin-like growth factor binding protein 3): marker via orthology, IEA based on IGFBP3 (Hsa)

Further genes annotated to more specific terms (1):
Smarcb1

Identifier: DOID:12689
Synonyms: acoustic neurilemmoma; acoustic neurilemmomas; Acoustic Neurilemoma; acoustic neurilemomas; Acoustic Neurinoma; Acoustic Neurinomas
Parent terms: is a vestibulocochlear nerve disease; is a neurilemmoma; is a Otorhinolaryngologic Neoplasms
Child terms with annotated genes: vestibular schwannomatosis (3)
